Organism: Homo sapiens
Source: Enrichr library Rare Diseases AutoRIF ARCHS4 Predictions
Set type: genes associated with a disease
Resource: https://amp.pharm.mssm.edu/geneshot/

Genes (200):
ABLIM3, ACO1, ACTN1, ACTR3, ADAM33, ADAM9, ADAMTS2, ADGRA2, ADM, AHRR, ANGPTL2, ANO6, ANTXR1, ANXA2, ANXA5, ANXA6, AP2M1, AQP2, ARPC4, ARSJ, ATL3, ATP10A, BCAR3, C1orf198, C1R,
CALD1, CALU, CAPN2, CAPZB, CAV1, CAV2, CAVIN1, CCDC80, CCN1, CD109, CD248, CD59, CD63, CDH11, CDH16, CHPF2, CLCNKA, CLEC3B, CLIC4, CLMP, COL12A1, COL16A1, COL1A1, COL5A1, COL6A1,
COL6A2, COL6A3, COLGALT1, COPZ2, CRIM1, CRTAP, CTHRC1, CYB5R3, CYBRD1, CYS1, CYTH3, DAB2, DDR2, DSE, ECM2, EFEMP2, EHD2, ELK3, ELN, EMILIN1, EMP1, EMP3, EVC, FAM114A1, FBLN2,
FBLN5, FBN1, FKBP1A, FKBP9, FLNA, FN1, FRMD6, FSTL1, GAS6, GNG12, GSTO1, HEG1, HOXD8, HTRA1, IGFBP6, ILK, ISLR, ITGB1, ITGB5, ITGBL1, ITPRIPL2, JCAD, KCNJ1, KIRREL1, LAMB1,
LAMC1, LAYN, LEP, LEPROT, LGALS1, LIMA1, LMNA, LOX, LOXL1, LOXL2, LPAR1, LRP1, LTBP2, MFAP5, MGLL, MMP14, MMP2, MRC2, MRGPRF, MSN, MSRB3, MXRA8, MYH9, MYL9, MYLK,
MYO1C, MYOF, NDST1, NEK7, NNMT, NR3C1, NT5E, PALM2AKAP2, PARVA, PCOLCE, PCOLCE2, PDCD1LG2, PDGFRB, PKM, PLAC9, PLIN1, PLIN3, PMP22, PPIB, PRRX1, PRRX2, PTX3, PXDC1, RCN3, RECK,
RHOA, RNH1, RRAS, RSU1, S100A11, SCARF2, SEC61A1, SLC10A3, SLC12A1, SLC22A12, SLC22A6, SLC34A1, SLC43A3, SLIT3, SOD3, SPARC, SRPX, STOM, SVEP1, SYDE1, TAGLN2, TAX1BP3, TGFB1I1, THBS1, TIMP2,
TLN1, TLX2, TMEM109, TMEM119, TMEM43, TNC, TNFRSF11B, TPM4, TRAM1, TRAM2, TRARG1, TSPAN4, TSPO, TUBB6, TWIST2, TWSG1, UMOD, VASN, VCL, VEGFC, VGLL3, VIM, WDR1, XG, ZYX

Gene list: Chromosome 7 trisomy 7p
